# Increased Litter Size MP:0001934

Organism: Mus musculus
Source: Enrichr library MGI Mammalian Phenotype Level 4 2024
Set type: genes associated with a phenotype
Resource: http://www.informatics.jax.org/

Genes (17):
Aqp8 Sfrp4 Tgfbr3l Chst8 Inha Cd46 Npy1r Fes Rbm44 Col1a1 Muc16 Eif2ak4 Npffr2 Ptk2b Oprk1 Cebpa Mir505
